Organism: Mus musculus
Source: Mouse Genome Informatics, Mammalian Phenotype annotations of single-gene genotypes

Genes whose perturbation gives this phenotype (2):
- Tcof1 (treacle ribosome biogenesis factor 1): Tcof1<tm1Mjd>/Tcof1<+> PMID:15042714
- Pedm83: Pedm83/Pedm83<+>

Phenotype: small orbits
reduced size of the orbits
Identifier: MP:0006211
Synonyms: decreased orbit size; reduced orbit size
Parent terms: is a abnormal orbit size
